GO term: RNA polymerase II preinitiation complex assembly
Species: Rattus norvegicus
Database: Gene Ontology annotations
Description: The formation of a large multiprotein-DNA complex that self-assembles on gene promoter through the sequential recruitment of the general initiation factors that compose the preinitiation complex (PIC) (which may include TFIIA, TFIIB, TFIID, TFIIE, TFIIF, and TFIIH complexes). The PIC engages RNA polymerase II on its DNA template strand and sparks polymerization of the first few RNA nucleotides of the nascent transcript, of which 8 are base-paired with the DNA template within a DNA bubble. PIC assembly may result in a pause step, which marks the end of the PIC assembly and may be followed by promoter clearance (exact synonym: promoter escape). For RNA polymerase II PIC assembly is preceded by the formation of a nucleosome-free region that allows the transcription machinery to access the promoter DNA.
Identifier: GO:0051123
Synonyms: RNA polymerase II transcription PIC biosynthesis; RNA polymerase II transcription PIC formation; RNA polymerase II transcriptional preinitiation complex assembly; RNA polymerase II transcriptional preinitiation complex formation
Parent terms: is a transcription preinitiation complex assembly; part of transcription initiation at RNA polymerase II promoter
Aspect: biological process
Evidence codes: IBA biological aspect of ancestor; IDA direct assay; IEA electronic annotation; ISO sequence orthology; ISS sequence or structural similarity

Genes annotated directly (8):
- Taf1 (TATA-box binding protein associated factor 1): involved in, IBA; ISO
- Gtf2b (general transcription factor IIB): involved in, ISS; IBA; IEA; ISO
- Taf9 (TATA-box binding protein associated factor 9): involved in, IBA; ISO
- Taf11 (TATA-box binding protein associated factor 11): involved in, IEA; IBA; ISO
- Gtf2a2 (general transcription factor 2A subunit 2): involved in, IBA; ISO
- Taf6 (TATA-box binding protein associated factor 6): involved in, IBA; IEA; ISO
- Gtf2f2 (general transcription factor IIF subunit 2): involved in, IDA PMID:7929273
- Taf11l1 (TATA-box binding protein associated factor 11 like 1): involved in, IEA; IBA

Genes annotated directly: involved in, IBA (5):
ENSRNOG00000064241, Taf7l, Slc25a2, Taf6l, Dr1

Genes annotated directly: involved in, ISO (5):
- Esr1 (estrogen receptor 1)
- Taf10 (TATA-box binding protein associated factor 10)
- Taf13 (TATA-box binding protein associated factor 13)
- Taf3 (TATA-box binding protein associated factor 3)
- Tbp (TATA box binding protein)

Genes annotated directly: involved in, IEA; ISO (8):
- Gtf2e1 (general transcription factor IIE subunit 1)
- Gtf2e2 (general transcription factor IIE subunit 2)
- Taf12 (TATA-box binding protein associated factor 12)
- Taf2 (TATA-box binding protein associated factor 2)
- Taf4 (TATA-box binding protein associated factor 4)
- Taf5 (TATA-box binding protein associated factor 5)
- Taf7 (TATA-box binding protein associated factor 7)
- Taf8 (TATA-box binding protein associated factor 8)
